# increased termination of RNA polymerase II transcription

Organism: Schizosaccharomyces pombe
Source: PomBase single-locus phenotype annotations

A cellular process phenotype observed in the vegetative growth phase of the life cycle in which the termination of transcription by RNA polymerase II occurs to a greater extent than normal. Termination of all transcripts, or a subset of transcripts, may be affected.

Genes whose perturbation gives this phenotype (7):
- nc-tgp1 (ncRNA): nc-tgp1-5seb1-bs (nucleotide_insertion_and_mutation, Knockdown, quantitative PCR) PMID:32499400
- rpb1 (DNA-directed RNA polymerase II subunit Rpb1): rpb1-N494D (amino_acid_mutation, Not assayed or wild type, Chromatin immunoprecipitation experiment) PMID:32499400; rpb1-N494D (amino_acid_mutation, Not assayed or wild type, transcript expression level) PMID:32499400
- asp1 (inositol hexakisphosphate kinase/inositol pyrophosphate synthase): asp1-H397A (amino_acid_mutation, Not assayed or wild type, transcript expression level) PMID:31276588
- dis2 (type 1 serine/threonine-protein phosphatase catalytic subunit Dis2): dis2delta (deletion, Chromatin immunoprecipitation experiment) PMID:30282034; dis2-11 (amino_acid_mutation, Not assayed or wild type, Other) PMID:29899453
- rad24 (14-3-3 protein Rad24): rad24delta (deletion, transcript expression level) PMID:34967420
- aps1 (diadenosine 5',5'''-p1,p6-hexaphosphate hydrolase Aps1): aps1delta (deletion, transcript expression level) PMID:31276588
- seb1 (poly(A)site selection protein Seb1): seb1-G476S (amino_acid_mutation, Not assayed or wild type, transcript expression level) PMID:34389684

Identifier: FYPO:0006614
Synonyms: increased RNA polymerase II transcription termination; increased termination of RNA polymerase II transcription during vegetative growth
Parent terms: is a increased transcription during vegetative growth; is a abnormal termination of RNA polymerase II transcription
